Gene set: RBPMS-AS1
Species: Homo sapiens
Database: Enrichr library lncHUB lncRNA Co-Expression
Set type: genes whose expression correlates most with the named gene across public RNA-seq samples
Resource: https://amp.pharm.mssm.edu/lnchub/

Genes (100):
CNPPD1, SEC14L6, SLC3A1, COQ9, CYREN, PRKAB1, HOGA1, CCDC198, SLCO4C1, ADCY9, HNF1B, PKD2, DYNC2LI1, SNX29, CLTRN, IMMP2L, SLC16A4, LNP1, FHL1, TRIOBP, FZD1, RBPMS, TNFSF13, ACAD10, GPRC5C,
GLB1L, KCP, EVC, SULT1C4, BICC1, HSPB2, GGT2P, KANSL1L, LYG1, METTL9, KCNJ16, ARHGAP24, TNFSF12, GALNT14, NEU1, SHMT1, RBMS2, KLHL36, CRYZ, TMEM140, RBM43, KCNJ15, ABHD14B, CYS1, MVP,
HIBADH, PDZK1, HSPB2-C11orf52, PKHD1, WWC1, DUSP3, FXYD2, PAPLN, TRABD2B, SPTLC3, IMPA2, LRRK2, TSPAN4, TNFSF12-TNFSF13, GALNT11, LYRM9, HS1BP3, SETD3, EPB41L4A, ZNF19, BBS1, BDH2, GHDC, NATD1, MIEF2,
CNDP2, TCN2, TNFRSF10C, PLAAT3, SLC22A2, CRTAP, TPK1, PTPRM, DRC4, CCDC148, LIAT1, PDZK1IP1, FAHD1, BBS12, CDH6, GGT1, DHRS12, FAM149A, LEPROT, TMEM139, ITM2B, MYO1C, BLOC1S5, EPS8L2, FLRT3
